Organism: Homo sapiens
Source: GeneSigDB
Tissue: Leukemia
Study organism: Human
Platform: affy_U133Plus2
Source paper: PMID 19699293, TableS51

Genes (75):
ACADM ADA ADM ALCAM APLP2 AREG ATP2A3 ATP6V0C AZU1 BLVRB CA2 CAT CCND3 CCT3 CD302 CD36 CD63 CEBPD CFD CHRFAM7A CSTA CTSA CTSD CTSG CXCL8
CYFIP2 DNTT DPYSL2 DYNLL1 EZR FTL GRN HLA-DQB1 HOXA9 IL18 IRF2 ITGAX LEPROT LMNA LYZ MAN2A2 MBOAT7 MCL1 MCM3 MGLL MGST1 MSH6 MYB MYL6B NAMPT
NFKBIA PABPC1 PLEK PPBP PPIF PRORP PTX3 RAB1A RB1 RBBP4 SMARCA4 SNRPN SPTAN1 SQSTM1 SRGN STMN1 STOM TCF3 TIA1 TMPO TOP2B TRAC UBE2V2 UBL4A ZAP70

Signature: Leukemia_Bienkowska09_80genes
Table S5. The 80 probes selected as predictive of the ALL or AML subtype of Table S5. The 80 probes selected as predictive of the ALL or AML subtype of Leukemia.
